# positive regulation of establishment of endothelial barrier

Organism: Sus scrofa
Source: Gene Ontology annotations
Aspect: biological process
Evidence codes: IBA biological aspect of ancestor; IEA electronic annotation; IMP mutant phenotype; ISS sequence or structural similarity

Any process that activates or increases the frequency, rate or extent of establishment of endothelial barrier.

Genes annotated directly (5):
- S1PR2 (sphingosine-1-phosphate receptor 2): involved in, IEA
- PROC (protein C, inactivator of coagulation factors Va and VIIIa): involved in, IEA; ISS
- F11R (F11 receptor): involved in, IEA
- IL4 (interleukin 4): involved in, IMP (has input CLDN5) PMID:24280217
- ADD1 (adducin 1): involved in, IBA

Identifier: GO:1903142
Synonyms: up regulation of establishment of endothelial barrier; up-regulation of establishment of endothelial barrier; upregulation of establishment of endothelial barrier
Parent terms: is a positive regulation of endothelial cell development; is a regulation of establishment of endothelial barrier
Regulates: positively regulates establishment of endothelial barrier
